GO term: Wnt signaling pathway, planar cell polarity pathway
Species: Macaca mulatta
Database: Gene Ontology annotations
Description: A type of non-canonical Wnt signaling pathway in which Wnt binding to its receptor on the surface of a target cell results in the activation small G proteins such as Rho, Rac, and Cdc42 which, in turn activate effectors, including C-Jun N-terminal kinase (JNK) and Rho kinase (Rok). The signaling ends with change in the transcription of target genes and/or reorganisation of the cytoskeleton.
Identifier: GO:0060071
Synonyms: PCP pathway; planar cell polarity pathway; Wnt receptor signaling pathway, planar cell polarity pathway; Wnt receptor signalling pathway, planar cell polarity pathway; Wnt-activated signaling pathway, planar cell polarity pathway
Parent terms: is a non-canonical Wnt signaling pathway
Aspect: biological process
Evidence codes: IBA biological aspect of ancestor; IEA electronic annotation

Genes annotated directly (1):
- VANGL2 (VANGL planar cell polarity protein 2): involved in, IBA; IEA

Genes annotated directly: involved in, IEA (10):
- DVL1 (dishevelled segment polarity protein 1)
- DVL2 (dishevelled segment polarity protein 2)
- DVL3 (dishevelled segment polarity protein 3)
- FZD3 (frizzled class receptor 3)
- PRICKLE1 (prickle planar cell polarity protein 1)
- RYK (receptor like tyrosine kinase)
- SMURF1 (SMAD specific E3 ubiquitin protein ligase 1)
- SMURF2 (SMAD specific E3 ubiquitin protein ligase 2)
- VANGL1 (VANGL planar cell polarity protein 1)
- WNT7A (Wnt family member 7A)
